Cell type: Endothelial cells, Foot
Species: Mus musculus
Database: singleCellBase
Papers: Single-cell transcriptomic analysis identifies extensive heterogeneity in the cellular composition of mouse Achilles tendons
Tissue: Foot

Markers, PMID 32877217 (1):
Pecam1
